# PMC7057844 F2

Organism: Homo sapiens
Source: Enrichr library PFOCR Pathways 2023
Set type: genes read from a pathway figure of a published paper
Resource: https://pfocr.wikipathways.org/

Genes (10):
FGFR2 FGFR3 IHH PTCH1 PTH1R PTHLH RUNX2 SP7 TCF7 WNT10B

Study: PMC7057844
